# abnormal nucleus morphology

Organism: Xenopus laevis
Source: Xenbase phenotype annotations

Any unspecified morphological anomaly of the nucleus, such as, for example, abnormal shape or colour.

Genes whose perturbation gives this phenotype (2):
- myod1.L (myogenic differentiation 1 L homeolog): morpholino injection PMID:22954963
- myod1.S (myogenic differentiation 1 S homeolog): morpholino injection PMID:22954963

Identifier: XPO:0102526
Synonyms: abnormal morphology of nucleus
